Signature: Lymphoma_Germinal07_18genes
Species: Homo sapiens
Database: GeneSigDB
Description: Table S10. Gene expression values of the main regulatory network distinguishing ABC and GCB Genes from Figure 2 and their gene expression values in the
subgroups ABC and GCB are shown. The symbol ??? indicates a
lower gene expression than ?+?. In this network  more genes of the
more aggressive ABC type have a lower gene expression than the
GCB type.
Tissue: Lymphoma
Study organism: Human
Platform: Custom cDNA Array
Source paper: PMID 19455257, TableS101

Genes (18):
- CCN2 (cellular communication network factor 2)
- FN1 (fibronectin 1)
- COL3A1 (collagen type III alpha 1 chain)
- SH3BP5 (SH3 domain binding protein 5)
- IRF4 (interferon regulatory factor 4)
- IRAG2 (inositol 1,4,5-triphosphate receptor associated 2)
- FOXP1 (forkhead box P1)
- MYBL1 (MYB proto-oncogene like 1)
- IGHM (immunoglobulin heavy constant mu)
- BCL2 (BCL2 apoptosis regulator)
- LMO2 (LIM domain only 2)
- MME (membrane metalloendopeptidase)
- BCL6 (BCL6 transcription repressor)
- ASB13 (ankyrin repeat and SOCS box containing 13)
- NEIL1 (nei like DNA glycosylase 1)
- BCL7A (BAF chromatin remodeling complex subunit BCL7A)
- MAPK10 (mitogen-activated protein kinase 10)
- CCND2 (cyclin D2)
